Organism: Homo sapiens
Source: Harmonizome dataset GO Biological Process Annotations 2025
Set type: biological process
Association: gene-biological process associations from curated gene annotations
Measurement: association by literature curation

Genes (48):
RPL10L, NVL, RPL7, RPL7A, MALSU1, PES1, SDAD1, BOP1, RPL26L1, HEATR3, NSA2, RRS1, PAK1IP1, EIF6, EBNA1BP2, RPL11, NOC2L, MAK16, AFG2B, RPF1, NOP53, GTPBP4, SURF6, RPL5, NPM1,
BRIX1, ZNF622, RSL24D1, NIP7, RPF2, MDN1, MRTO4, GTF3A, NOP2, RPL26, TRMT112, LAS1L, NOP16, WDR12, RRP15, WDR74, AFG2A, CINP, RPL14, RPL35A, TMA16, AIRIM, LTO1

Set: ribosomal large subunit biogenesis
A cellular process that results in the biosynthesis of constituent macromolecules, assembly, and arrangement of constituent parts of a large ribosomal subunit; includes transport to the sites of protein synthesis. (Gene Ontology, GO_0042273)
Link: http://amigo.geneontology.org/amigo/term/GO:0042273
